Organism: Homo sapiens
Source: KEA3, PhosphoNetworks.rawKSI library
Content: substrates found on protein microarrays (PhosphoNetworks)

Substrates (31):
- PINX1 (PIN2 (TERF1) interacting telomerase inhibitor 1)
- SSBP3 (single stranded DNA binding protein 3)
- PABPC1 (poly(A) binding protein cytoplasmic 1)
- CDK2AP1 (cyclin dependent kinase 2 associated protein 1)
- MT-CO1 (mitochondrially encoded cytochrome c oxidase I)
- EIF4B (eukaryotic translation initiation factor 4B)
- MTA1 (metastasis associated 1)
- MDM2 (MDM2 proto-oncogene)
- MAPK7 (mitogen-activated protein kinase 7)
- CAMKK1 (calcium/calmodulin dependent protein kinase kinase 1)
- ZCCHC8 (zinc finger CCHC-type containing 8)
- TERF2IP (TERF2 interacting protein)
- ANKRD1 (ankyrin repeat domain 1)
- ZNF502 (zinc finger protein 502)
- MLX (MAX dimerization protein MLX)
- MAGEA9 (MAGE family member A9)
- CPSF3 (cleavage and polyadenylation specific factor 3)
- PGM1 (phosphoglucomutase 1)
- EIF4A2 (eukaryotic translation initiation factor 4A2)
- CSRP3 (cysteine and glycine rich protein 3)
- KHNYN (KH and NYN domain containing)
- XRCC4 (X-ray repair cross complementing 4)
- OLIG3 (oligodendrocyte transcription factor 3)
- NOC2L (NOC2 like nucleolar associated transcriptional repressor)
- RBM46 (RNA binding motif protein 46)
- NOL7 (nucleolar protein 7)
- SSBP4 (single stranded DNA binding protein 4)
- OTUD7B (OTU deubiquitinase 7B)
- RBM17 (RNA binding motif protein 17)
- BRCA1 (BRCA1 DNA repair associated)
- RAD51 (RAD51 recombinase)

Kinase: COQ8A (coenzyme Q8A)
